Disease: mitochondrial complex IV deficiency nuclear type 8
Species: Rattus norvegicus
Database: Rat Genome Database disease ontology annotations
Description: A COX deficiency, benign infantile mitochondrial myopathy characterized by normal early development followed by the onset of slowly progressive decline in neurologic function in the first decade of life resulting in gait difficulties, spasticity, dysarthria, hypotonia, and variable intellectual disability that has material basis in homozygous mutation in the TACO1 gene on chromosome 17q23.3.
Identifier: DOID:0070495
Synonyms: MC4DN8; TACO1-related condition
Parent terms: is a autosomal recessive disease; is a COX deficiency, benign infantile mitochondrial myopathy
Evidence codes: ISO sequence orthology

Genes annotated directly (1):
- Taco1 (translational activator of cytochrome c oxidase I): ISO from OMIM; ISO from ClinVar PMID:16199547
